Organism: Mus musculus
Source: Alliance of Genome Resources disease annotations
Evidence codes: IEA electronic annotation; TAS traceable author statement

Associated genes (1):
- Matr3 (matrin 3): implicated, TAS (Matr3<em1Tcp>) PMID:33082323 | implicated via orthology, IEA based on MATR3 (Hsa)

Disease: amyotrophic lateral sclerosis type 21
An amyotrophic lateral sclerosis that has material basis in mutation in the MATR3 gene on chromosome 5.
Identifier: DOID:0060212
Synonyms: ALS21; AMYOTROPHIC LATERAL SCLEROSIS 21; amyotropic lateral sclerosis 21; distal myopathy 2; distal myopathy with vocal cord and pharyngeal signs; Distal Myopathy with Vocal Cord Weakness
Parent terms: is a distal myopathy; is a amyotrophic lateral sclerosis; is a laryngeal disease; is a Pharyngeal Diseases
